Set: Segmental Glomerulosclerosis
Species: Homo sapiens
Database: Harmonizome dataset DisGeNET Gene-Disease Associations
Link: https://www.disgenet.org/browser/0/1/0/C0333497
Set type: disease
Association: gene-disease associations curated from genetic association studies
Measurement: genetic association by data aggregation from genome-wide association and other genetic association studies

Genes (7):
APOL1 AGTR1 CDKN2A ALB MYH9 AGTR2 ACTN4
